# abnormal clitoris morphology

Organism: Mus musculus
Source: Mouse Genome Informatics, Mammalian Phenotype annotations of single-gene genotypes

any structural anomaly of the small, erectile body located at the anterior end of the vulva

Genes whose perturbation gives this phenotype (1):
- Tbx3 (T-box 3): Tbx3<tm1Pa>/Tbx3<+> PMID:12668638

Further genes annotated to more specific terms (8):
- Fshr (follicle stimulating hormone receptor)
- Cyp19a1 (cytochrome P450, family 19, subfamily a, polypeptide 1)
- Efnb2 (ephrin B2)
- Crsl
- Chd7 (chromodomain helicase DNA binding protein 7)
- Inhba (inhibin beta-A)
- Trp63 (transformation related protein 63)
- Gata5 (GATA binding protein 5)

Identifier: MP:0003127
Parent terms: is a abnormal external female genitalia morphology
Child terms with annotated genes: splayed clitoris (1); abnormal clitoris size (7); abnormal clitoral bone morphology (1)
